SUBTHALAMIC NUCLEUS
Homo sapiens, Enrichr library TISSUES Curated 2025

Set type: genes or proteins expressed in a tissue or cell type
Resource: https://tissues.jensenlab.org/Search

Genes (78):
- ABCF3 (ATP binding cassette subfamily F member 3)
- ACOT7 (acyl-CoA thioesterase 7)
- AKAIN1 (A-kinase anchor inhibitor 1)
- ASMT (acetylserotonin O-methyltransferase)
- ATP5MC3 (ATP synthase membrane subunit c locus 3)
- BASP1 (brain abundant membrane attached signal protein 1)
- BCL7B (BAF chromatin remodeling complex subunit BCL7B)
- BEST1 (bestrophin 1)
- CELF6 (CUGBP Elav-like family member 6)
- CENPN (centromere protein N)
- CFC1 (cryptic, EGF-CFC family member 1)
- CFLAR (CASP8 and FADD like apoptosis regulator)
- CHCHD7 (coiled-coil-helix-coiled-coil-helix domain containing 7)
- CIART (circadian associated repressor of transcription)
- CKB (creatine kinase B)
- CLNS1A (chloride nucleotide-sensitive channel 1A)
- COQ6 (coenzyme Q6, monooxygenase)
- CPT1C (carnitine palmitoyltransferase 1C)
- CXXC1 (CXXC finger protein 1)
- CYB5D2 (cytochrome b5 domain containing 2)
- DDOST (dolichyl-diphosphooligosaccharide--protein glycosyltransferase non-catalytic subunit)
- DNAAF1 (dynein axonemal assembly factor 1)
- DNAAF4 (dynein axonemal assembly factor 4)
- DYNLT3 (dynein light chain Tctex-type 3)
- ETV3L (ETS variant transcription factor 3 like)
- EXOG (exo/endonuclease G)
- FAM47E-STBD1 (FAM47E-STBD1 readthrough)
- FDFT1 (farnesyl-diphosphate farnesyltransferase 1)
- GALNT11 (polypeptide N-acetylgalactosaminyltransferase 11)
- GAP43 (growth associated protein 43)
- GJB1 (gap junction protein beta 1)
- GNPDA2 (glucosamine-6-phosphate deaminase 2)
- GOT2 (glutamic-oxaloacetic transaminase 2)
- HAUS8 (HAUS augmin like complex subunit 8)
- HLA-B (major histocompatibility complex, class I, B)
- KRABD1 (KRAB domain containing 1)
- LPAR6 (lysophosphatidic acid receptor 6)
- MC4R (melanocortin 4 receptor)
- METTL18 (methyltransferase 18, RPL3 N3(tau)-histidine)
- MRPL11 (mitochondrial ribosomal protein L11)
- MTHFR (methylenetetrahydrofolate reductase)
- NECAB2 (N-terminal EF-hand calcium binding protein 2)
- NGLY1 (N-glycanase 1)
- OAT (ornithine aminotransferase)
- PABPC5 (poly(A) binding protein cytoplasmic 5)
- PHF6 (PHD finger protein 6)
- PKIB (cAMP-dependent protein kinase inhibitor beta)
- PLEKHB1 (pleckstrin homology domain containing B1)
- PLLP (plasmolipin)
- PON2 (paraoxonase 2)
- PPIA (peptidylprolyl isomerase A)
- PRG2 (proteoglycan 2, pro eosinophil major basic protein)
- PSMD10 (proteasome 26S subunit, non-ATPase 10)
- RAB2B (RAB2B, member RAS oncogene family)
- RAB5A (RAB5A, member RAS oncogene family)
- RALYL (RALY RNA binding protein like)
- RCVRN (recoverin)
- RGS19 (regulator of G protein signaling 19)
- SEPTIN4 (septin 4)
- SERINC1 (serine incorporator 1)
- SERPINI1 (serpin family I member 1)
- SHISA6 (shisa family member 6)
- SMIM17 (small integral membrane protein 17)
- TAF11 (TATA-box binding protein associated factor 11)
- TAFA5 (TAFA chemokine like family member 5)
- TMX1 (thioredoxin related transmembrane protein 1)
- TRH (thyrotropin releasing hormone)
- TUSC2 (tumor suppressor 2, mitochondrial calcium regulator)
- UBE2A (ubiquitin conjugating enzyme E2 A)
- UPK3B (uroplakin 3B)
- UQCRC1 (ubiquinol-cytochrome c reductase core protein 1)
- UTP11 (UTP11 small subunit processome component)
- WDR5B (WD repeat domain 5B)
- WNT10B (Wnt family member 10B)
- WNT4 (Wnt family member 4)
- YWHAE (tyrosine 3-monooxygenase/tryptophan 5-monooxygenase activation protein epsilon)
- ZNF195 (zinc finger protein 195)
- ZNF658 (zinc finger protein 658)
